cirrhosis
Homo sapiens, Harmonizome dataset GeneRIF Biological Term Annotations

Liver disease in which the normal microcirculation, the gross vascular anatomy, and the hepatic architecture have been variably destroyed and altered with fibrous septa surrounding regenerated or regenerating parenchymal nodules.. A disorder characterized by replacement of the liver parenchyma with fibrous tissue and regenerative nodules. It is usually caused by alcoholisms, hepatitis B, and hepatitis C. Complications include the development of ascites, esophageal varices, bleeding, and hepatic encephalopathy. (Experimental Factor Ontology, EFO_0001422)

Set type: biological term
Association: gene-biological term associations from literature-supported statements describing functions of genes
Measurement: association by literature curation

Genes (334):
GMNN, PHKA2, IL4, CXCL10, AKT1, SERPINF1, APOM, ABCC4, ALPP, ABHD5, SFRP2, MIR122, IL12A, REL, CD38, MTHFR, AQP1, GHRL, MBL2, ABCB11, SIAE, MIR571, LGALS3, CYP2E1, ENTPD2,
IGFBP1, CHUK, CDKN2A, ABCB4, FN1, CD27, THPO, GFER, TNFSF10, HNRNPK, GNLY, ITGAV, ADH1C, ANXA2, AFP, RGN, CCND1, ACE, TNFSF13, MATN2, NAT2, ADRB3, NOS2, HLA-G, CYP7A1,
MIR506, MMP2, HP, VDR, EDN1, CCL2, TNFSF15, IL17A, ORM1, GSK3B, RCOR3, CXCL8, MIR133A1, HLA-DRB4, PHKG2, SLC22A1, STAT3, MAT2A, EDNRA, FAS, NOS3, GOT1, ESR1, CD40LG, EGFR,
MIR652, DGUOK, APOE, EEF1A1, TGFB1, RASSF1, CPB2, TNF, ALDH2, XRCC1, ADA, CCR2, NOD2, TYK2, PIAS3, APOH, FCGR3A, GOLM1, DBT, RBFOX1, TNFRSF11B, ADIPOR1, GSTM1, GSTP1, CHI3L1,
CNR2, MAPK1, CYP4F2, MMP9, WEE1, B2M, ALPL, BCL2, SYVN1, SELP, IGF1, SLC4A2, UTS2, TFF3, ITGAL, CCR5, PDHX, BMI1, MIF, ICAM1, RRAS, TP73, MAPK3, LEP, IFNG,
KLF2, VEGFA, TNFRSF8, CNTNAP2, SOCS1, VIPR1, MPO, CDKN1B, CLEC16A, TGFBR2, ENTPD1, GREM1, MMP3, IL6, ARRB1, FGFR4, FIBP, TYMP, BAX, PNPLA3, PON1, FOXP3, APLN, DLAT, HAVCR2,
SOD2, HFE, VASH1, UTP4, ILK, EGF, SPP1, AQP2, STAT4, ENG, BLVRA, MIR196A2, MADCAM1, TLR5, SIGLEC1, MTOR, SERPINA1, PCSK7, HLA-C, MSTN, TP53, DDR1, SHH, ESRRG, TRPM5,
ATM, AZIN1, SERPINF2, UGT1A7, NUP210, MUC16, HNF4A, RELN, CAV2, STMN1, CD4, RBP4, FGF19, BGLAP, HLA-DQB1, GLS, ADAMTS13, VCAM1, UTS2R, IL23A, CYP1A1, CYP2C19, EDNRB, CDK4, MMP7,
PGF, S100A9, ADIPOR2, VTCN1, CX3CR1, SOCS3, CDKN1A, CLDN7, PLAUR, SQSTM1, DKK1, NPPB, ATP5F1A, TLR4, PRLR, LAMP2, HLA-DRB1, IL1RN, KRT18, F8, HABP2, IL7R, FLT1, PCNA, CDH1,
HSPA5, CXCL9, CASP3, GCG, SERPINA3, NFKB1, CALCA, NAMPT, CRP, CLDN1, TRAF1, IFNL3, TGFA, SLC40A1, IL12RB2, PPARGC1A, ADH1B, PDCD1, AGTR1, TALDO1, PROC, ICOS, TLR2, CD14, CTLA4,
TFPI, AGT, KRT7, GGPS1, HLA-DQA1, GH1, F2, STEAP3, CX3CL1, RETN, XRCC5, TNFSF9, CAV1, FCRL3, MCM2, CCNA2, THBD, CNR1, KDR, SLC10A1, CXCL1, SLC23A2, SERPINB3, SLC23A1, CIITA,
CXCL12, MIR126, ASGR1, IL2RA, WT1, CCNE1, ST6GAL1, TANK, SERPINC1, GPC3, CYP3A4, PTGER2, IL1B, SPIB, RAC1, GC, NOL11, IL10, F7, HGF, CTNNB1, GSTT1, HLA-DPA1, IL18, ITGB1,
CCR1, TNFSF4, FOXO1, MGMT, MIR129-2, TERT, HSD3B7, FGF2, BCL2L11, TLR3, PRF1, ATP7B, IGFBP3, SLC2A4, CXCR3, CST3, ADIPOQ, KRT19, KRT8, TNFSF13B, MMP13, RELA, PROCR, MKI67, CYP2D6,
LSM14A, HLA-DPB1, PTPN22, FCAR, RTN4, F3, DPYD, IGF2, IRF7
